UBTD2 (Homo sapiens): relations recorded in curated interaction databases

UBTD2 interacts with AQP6 (IntAct/BioGRID) [PMID 32296183]; ARID5A (IntAct/BioGRID) [PMID 32296183]; CFTR (IntAct) [PMID 36012204]; CST1 (IntAct/BioGRID) [PMID 26186194, 28514442, 33961781]; CST4 (IntAct/BioGRID) [PMID 26186194, 28514442, 33961781]; DUSP22 (IntAct/BioGRID) [PMID 28514442]; GALT (IntAct/BioGRID) [PMID 26186194, 28514442, 32296183, 33961781]; GJB7 (IntAct/BioGRID) [PMID 28514442]; GPS2 (IntAct/BioGRID) [PMID 32296183]; HOXB5 (IntAct/BioGRID) [PMID 28514442]; INCA1 (IntAct/BioGRID) [PMID 32296183]; KLHL35 (IntAct/BioGRID) [PMID 32296183]; MRPL17 (IntAct/BioGRID) [PMID 32296183]; MVP (IntAct/BioGRID) [PMID 32296183]; PCDHGC3 (IntAct/BioGRID) [PMID 28514442]; RNF4 (IntAct/BioGRID) [PMID 32296183]; SMR3B (IntAct/BioGRID) [PMID 26186194, 28514442, 33961781]; TMEM185A (IntAct/BioGRID) [PMID 28514442]; TRIB3 (IntAct/BioGRID) [PMID 32296183]; TRIM39 (IntAct/BioGRID) [PMID 25416956, 29892012]; UBA1 (BioGRID) [PMID 25207809]; UBC (BioGRID) [PMID 20440844, 25207809]; UBE2D4 (IntAct/BioGRID) [PMID 32296183]; USP5 (BioGRID) [PMID 25207809]; YPEL3 (BioGRID) [PMID 32296183].
UBTD2 interacts with ZDHHC23 (BioGRID) [PMID 33961781].